meiotic spindle midzone
Bos taurus, Gene Ontology annotations

The area in the center of the meiotic spindle where the spindle microtubules from opposite poles overlap.

Identifier: GO:1990385
Parent terms: is a spindle midzone; part of meiotic spindle
Aspect: cellular component
Evidence codes: IDA direct assay

Genes annotated directly (2):
- AURKB (aurora kinase B): located in, IDA PMID:20739377
- PGRMC1 (progesterone receptor membrane component 1): located in, IDA PMID:20739377
